# PBMC-L2-CD16+ Monocyte

Organism: Homo sapiens
Source: Enrichr library Azimuth 2023
Set type: marker genes of a cell type
Resource: https://azimuth.hubmapconsortium.org/

Genes (9):
- AIF1 (allograft inflammatory factor 1)
- FCGR3A (Fc gamma receptor IIIa)
- HES4 (hes family bHLH transcription factor 4)
- IER5 (immediate early response 5)
- IFITM3 (interferon induced transmembrane protein 3)
- LST1 (leukocyte specific transcript 1)
- MS4A7 (membrane spanning 4-domains A7)
- PTPRC (protein tyrosine phosphatase receptor type C)
- RHOC (ras homolog family member C)
